# protein insertion into mitochondrial membrane

Organism: Canis lupus familiaris
Source: Gene Ontology annotations
Aspect: biological process
Evidence codes: IEA electronic annotation

The process that results in the incorporation of a protein into a mitochondrial membrane.

Genes annotated directly (1):
- MAIP1 (matrix AAA peptidase interacting protein 1): involved in, IEA

Further genes annotated to more specific terms (8):
BCS1L, COX18, MTX1, MTX3, OXA1L, SAMM50, TMEM126A, TOMM70

Identifier: GO:0051204
Synonyms: integral mitochondrial membrane protein localization; integral mitochondrial membrane protein positioning; localization of protein in mitochondrial membrane; positioning of protein in mitochondrial membrane; protein insertion into mitochondrion membrane; protein-mitochondrial membrane insertion
Parent terms: is a mitochondrial membrane organization; is a protein insertion into membrane; is a establishment of localization in cell; is a establishment of protein localization to organelle; part of protein localization to mitochondrion
Child terms with annotated genes: protein insertion into mitochondrial inner membrane from matrix (5); protein insertion into mitochondrial outer membrane (4)
